Organism: Homo sapiens
Source: Gene Ontology annotations
Aspect: molecular function
Evidence codes: IDA direct assay; IPI physical interaction

Genes annotated directly (8):
- CEBPA (CCAAT enhancer binding protein alpha): enables, IPI with STAT3 PMID:15664994; IPI with STAT3 PMID:24429361
- DTX3L (deltex E3 ubiquitin ligase 3L): enables, IPI with STAT1 PMID:26479788
- EP300 (EP300 lysine acetyltransferase): enables, IPI with STAT1 PMID:26479788
- PARP9 (poly(ADP-ribose) polymerase family member 9): enables, IPI with STAT1 PMID:26479788
- PPARG (peroxisome proliferator activated receptor gamma): enables, IPI with STAT3 (occurs in smooth muscle cell of the pulmonary artery; part of negative regulation of transforming growth factor beta receptor signaling pathway) PMID:28467929
- PTPRT (protein tyrosine phosphatase receptor type T): enables, IPI with STAT3 PMID:17360477
- H2BC9 (H2B clustered histone 9): enables, IPI with STAT1 PMID:26479788
- SPI1 (Spi-1 proto-oncogene): enables, IPI with STAT3 PMID:24429361

Complexes and other annotated entities (2):
- ATOH7 (atonal bHLH transcription factor 7): enables, IDA (has input STAT3) PMID:24744378
- HSALNT0243356: enables, IDA (has input STAT3) PMID:24744378

GO term: STAT family protein binding
Binding to a member of the signal transducers and activators of transcription (STAT) protein family. STATs are, as the name indicates, both signal transducers and transcription factors. STATs are activated by cytokines and some growth factors and thus control important biological processes including cell growth, cell differentiation, apoptosis and immune responses.
Identifier: GO:0097677
Synonyms: signal transducers and activators of transcription family protein binding
Parent terms: is a RNA polymerase II-specific DNA-binding transcription factor binding
